# ADNP (activity dependent neuroprotector homeobox)

Organism: Homo sapiens
Source: ChEA3, ARCHS4 co-expression library
Content: the 300 genes whose expression follows the factor's most closely across public RNA-seq samples

Co-expressed genes (300):
SRSF6, SET, HNRNPH1, PPP1CB, TIAL1, BAG4, TLK1, ENAH, LSM12, MORF4L1, EFR3B, TBL1XR1, CNOT9, ETNK1, TMEM33, ZC3H4, AEBP2, EIF2S3, TMTC3, TRA2A, ZNF286A, CASP2, CBX5, ARID2, POGZ,
CAPZA1, SCUBE1, ELOVL6, CSNK1A1, RPS3AP46, CACUL1, SRGAP2B, PARD6B, DNMT3A, FAM76A, PCNX2, SBNO1, PAFAH1B2, PDS5B, FAM117B, NAA15, HMGN1P14, DAAM1, ANP32E, USP22, MIR1915HG, SRSF3, MTHFD2P1, ZNF66, MMS22L,
WNT3, RAD52, RRP15, LCLAT1, NHSL1, BROX, TOR1AIP2, PDGFA, SAR1A, DCLRE1C, TRIM59, PAN3, PGBD1, HELLS, TTC39C, ZNF286B, DCUN1D3, PTBP2, SERINC5, TSPYL1, FAM234B, CDKL1, SOX4, DPYSL2, TP53BP1,
ANKRD40, VSIG10, LRRC37A, GPR85, NR6A1, PLAG1, SKIL, THRAP3, SUZ12P1, ANKRD10, ZFX, CHP1, ACVR2A, LCOR, TNRC6B, XRCC2, NUP155, OAZ1, GPATCH2, MARCHF6, MAP1B, SOX11, EIF4E, MAPK1IP1L, CSNK2A2,
BCDIN3D, UTP20, RAP2C, ZIC2, PPP6R3, IGDCC4, CARMIL1, BPTF, BARD1, FMR1, SULT1A1, NFIA, TGFBR1, SENP5, UBA6, SLC30A7, YWHAE, RO60, SLX4IP, MARCKS, WNK3, ADD2, THUMPD1, NUDT19, THAP5,
ZNF284, SKIDA1, BCL11A, TMEM209, SALL4, NFIB, CXADR, BEND3, CSTF1, QSER1, MIER1, SKA2, ARF6, ZSWIM1, ZNF121, MDM4, SDF4, GUK1, RNASEH2B, EFNA5, DCUN1D1, SYT14, SENP2, SYNJ2BP, PER2,
EMX2, RPGRIP1, ATRX, NUCB1, CYBA, RBBP4, TCP11L1, EAF1, DR1, USP31, ARID1B, MTPAP, SRGAP2C, SUGT1, GAN, DCUN1D4, RSRC1, EYA3, NAPA, ZNF518B, AGO1, NUP50, EXOSC6, PHACTR2, TULP4,
DCX, ANXA11, CDC42BPA, R3HDM2, CD47, SEMA3A, MGA, PHIP, ITM2B, FNIP1, PTEN, BCL10, CEP95, OTUD3, MYO3B, PPM1N, PIAS2, RNH1, TRPC1, WTAP, UBTFL9, TMBIM1, MGAT1, DHX33, ATAD5,
TAGLN2, NUP43, SYNC, CBR4, ZNF280B, PAXBP1, ZMYND8, SINHCAF, TBC1D24, RAB5C, TIA1, COPE, GPX1, TMEM41B, PGBD4, SAMD12, ZNF652, RER1, SLC39A9, NASP, AASS, PCDHB1, POGLUT1, TSPO, KDM5B,
UBE4A, NUDT3, CTTN, LARP4B, CFL1, CAPZB, TFAP2C, EMP3, BNIP3P17, IAH1, MSH6, DPP7, UBE2W, PPP2R5E, ACVR2B, PSAP, OCLN, STRN3, RDX, NR1H2, CNOT7, KLLN, STRBP, WEE1, FLVCR1,
ACADVL, SNX27, FCGRT, SEC22B, LIN7C, CCDC14, UBE2G1, TCERG1, SGPL1, PGGT1B, UBTFL11, ARF5, POLD3, ZNF532, CLTB, FANCD2, RAP2B, RUNX1T1, CNTNAP2, JTB, RANBP17, PAICS, DNAJC16, MYDGF, PUM2,
FUBP1, HLA-A, GPR35, EFHD2, ZBTB10, TOLLIP, LMAN2, GPLD1, ARPC1B, PRELID1, MIMS1, SHISA2, PAPOLA, GNAI2, HAUS5, ATP6V0C, CHD7, BRWD1, SURF4, ZNF814, CCDC138, ZNF518A, HLTF, ALG14, SRSF10
